GLIS3 (GLIS family zinc finger 3)
Homo sapiens, ChEA3 tissue library, breast

Content: genes co-expressed with the factor in samples of this tissue

Co-expressed genes (300):
HMGA2, RP11-53M11.5, DAPK1, ITM2C, GPC3, MYH10, MGAT3, CRB2, ARSL, FZD5, SEMA3D, HOXA10, SOX17, LEFTY1, HOXA10-HOXA9, NUAK1, ID4, ADGRL2, MSX1, MTNR1A, TRIM71, RIPK2, RBMS1, PRRX2, EYA4,
CA8, VLDLR, SPRY2, TNNC1, LAMC1, CAMK2D, KIRREL1, RAB3B, TMEFF1, TRPC6, GUCA2B, PURG, PDPN, ARSB, PAX2, PLS3, HNF1B, WWC2, BTBD3, PNMA8A, WLS, DAB1, COL26A1, PREX2, PRSS35,
FSTL1, ALDH1A1, TRIM2, PSAT1, PAX8, RAI14, PLBD1, GNAI1, MDK, IGF2BP2, RP11-611L7.2, LGR4, TMIE, CDCA7, KLF12, HDAC9, TPM1, PRICKLE1, RP11-11A9.1, KISS1R, STX18, VCAN, TES, TXNDC12, HOXA9,
RCC2P6, FERMT2, QKI, ASRGL1, GPX7, ANKRD33B, ZFTA, ZNF532, DZIP1, ZNF518B, TMEM178A, CHST9, SEPTIN11, POU3F3, GOLIM4, WWTR1, USP44, LDHB, MFHAS1, GLI2, IGF2BP3, TWSG1, FIGNL2, PDXK, TMEM47,
GUCA2A, DLX5, ID3, RP13-644M16.5, PEG10, MFAP2, ZBTB45P2, AC007326.9, ZDHHC8BP, GPX8, NECTIN3, NAB1, TCF12, SMIM10, CTTNBP2NL, AP1S2, SLC39A14, PDE7B, RAB8B, BASP1P1, IGF2BP1, TCEA1, DLX6, HAVCR1, CH17-472G23.1,
LRP6, VGLL4, CGNL1, WDR82, SLC12A3, SLIT2, PKD2, TCEAL7, GULP1, TOX, RP11-501C14.7, ETV5, HKDC1, WDR91, FGF18, ZAR1, WASF1, FOXC1, CABCOCO1, SALL1, NKX6-3, NRP2, ZIC2, CENPV, ANXA4,
SPRY1, ITM2B, MICU3, KLHL14, RHEX, FBN1, ZEB1, P3H1, PTAR1, PSIP1, PTPRG, FGF2, COL12A1, KLF3, GPC4, LOXL2, PAFAH1B1, CERS1, TLN2, PITPNM1, SDC2, RCOR2, NXN, HS6ST1, ADAM10,
ARHGAP23, TWIST1, CYP7B1, SGCB, LATS2, MOXD1, AC073415.2, BEX2, ERRFI1, GATA6, ST6GALNAC1, RND3, POGLUT2, TBX18, RAB34, ARHGAP24, RCN1, FOXE1, DCLK2, MALT1, BNC2, HS2ST1, CNN3, RPSAP70, RFX3,
LOX, CDH2, RBFOX2, KLF14, FAM171A1, LIX1, PABPC4L, CALU, SGCE, HABP4, ARHGAP17, POGLUT3, MECOM, REP15, PDGFC, CLIC4, PDLIM5, FNDC3B, DPYD, TMED5, NTN3, HNRNPA1, TMEM200B, EVA1A, SMO,
CALD1, ITGAV, SMAD6, OLFML1, TNKS, AC007389.1, PTCH1, RPS24P17, LPGAT1, FOLR1, GSTP1, PYGO1, SMARCA1, BCAT1, PLOD1, DPYSL2, TNFRSF11B, ZNF569, RAB23, COL5A2, CXCL6, FABP3, DYM, PRUNE2, INAVA,
CTTNBP2, AHR, CEP170, NETO2, HYCC1, LRRC41, SNX25, CFL2, MYCL, AC243734.1, BTG3, WRN, WTAP, ZNHIT6, MAP4K5, RP11-807H22.5, PAPPA, CERK, SEPTIN2, JAG1, RP11-119D9.4, ADAMTS3, MTHFD1L, PAX6, TKT,
RBBP4, PAQR8, BCL9, BICC1, UBE2R2, METTL24, FKBP7, CXADR, ARHGEF10, ADAM9, CTSL, CXCL1, MSRB3, EPB41L2, MDFIC, PTGFR, CDH17, ZFYVE9, RP13-644M16.1, MTAP, RRAGC, PPM1B, ARHGAP42, RPL18AP7, NEURL1
